NR4A2
Homo sapiens, Harmonizome dataset JASPAR Predicted Human Transcription Factor Targets 2025

nuclear receptor subfamily 4, group A, member 2. This gene encodes a member of the steroid-thyroid hormone-retinoid receptor superfamily. The encoded protein may act as a transcription factor. Mutations in this gene have been associated with disorders related to dopaminergic dysfunction, including Parkinson disease, schizophernia, and manic depression. Misregulation of this gene may be associated with rheumatoid arthritis. Alternatively spliced transcript variants have been described, but their biological validity has not been determined. [provided by RefSeq, Jul 2008] (NCBI Entrez Gene Database, 4929)

Link: https://ncbi.nlm.nih.gov/gene/4929
Set type: transcription factor
Association: target gene-transcription factor associations predicted using known transcription factor binding site motifs
Measurement: association by computational motif search

Genes (2500):
H4C15, H3C7, PRR20E, POTEB3, CT45A8, FMO4, PINX1, H2AC11, CCDC172, STARD5, CT45A10, KIF20A, H3C13, SLC39A13-AS1, OR2G6, BRD8, GDNF, H2BC4, LINC02762, OGFR, OR4P4, CT45A7, ZNF547, IKZF3, BPY2C,
ASDURF, CEACAM21, SLC38A1, GNRHR, PCDHGA5, PPARG, ABI2, BAAT, ZACN, TTR, PTCD1, ARMCX5-GPRASP2, SPINK1, TSKU, OPRM1, ZNF607, OR52K2, SLPI, ZNF679, COQ8A, TRIM49D2, BCL11B, MYL1, MORC1, POTEC,
GUCA1ANB-GUCA1A, ATP6V1B1, CRLF2, CFHR5, ZNF574, PJA1, PARM1, LAYN, SEC24C, CNOT10, SIRT7, OR4F29, OR4F21, OR4F16, TMPRSS2, GPR55, AWAT1, STEAP3, TRAPPC8, DMAP1, SPCS3, ATP5MF, ATP5MF-PTCD1, IL9R, BBX,
CAPN11, SLC9A4, TSHB, CMKLR1, ARRDC3, ABCC10, FAM240B, TEPSIN, NDUFAF8, HAVCR2, ITK, CCDC70, UQCC1, CFH, ATF3, OR10G6, PEX3, GALNT3, PDZD2, PDK4, EHF, LRTM3, WRAP53, OR6K2, IDS,
PIAS1, SNAPC1, KLF7, NPEPPS, APOB, UQCRB, SHOX, OR2J2, SULT1C4, MED13, NCAPG, ANKS4B, SLAMF7, GPATCH11, ZNF609, TMT1A, AKR1C1, CCNB3, OLR1, PAIP2B, PRIMPOL, SPATA9, OR4A47, MS4A2, SND1,
OR10W1, TMED7-TICAM2, ATP5PB, SLCO1B1, CHST6, COL19A1, ZNF155, PMF1-BGLAP, HNRNPCL4, ANTXR1, TUBAL3, OR8U3, SRP68, PTHLH, SELENOP, OR2C3, TMEM123, RASSF8, TARP, KRTAP20-3, SLC51B, LGALS14, PATE3, HS6ST2, NUDT19,
VNN1, PACRG, OR10K2, IPO11, COX18, OR4S2, CD36, TACR1, NAPG, FGF13, ZNF701, DAZ2, DAZ4, NT5C1A, FFAR2, CD1E, VN1R2, SMAD1, PRL, PARVB, OR52D1, MRPS34, GRIA4, NDUFA9, AKAP3,
GULP1, OR1N2, PALLD, EIF5AL1, GJB4, MYOF, CDC73, RDH16, OR6M1, SENP8, SLC6A7, OR51V1, COPS3, MS4A13, MINDY1, PRUNE1, NREP, RGS22, OR2S2, KIF20B, CBLL2, MFSD11, TXK, HIGD1C, IL7R,
DGKH, MXD1, PCDHGA12, OR4K3, JADE2, OCSTAMP, AKR1E2, RAP2C, ADAT2, MARCHF7, PROX2, RPL37, MYSM1, MTCH2, TLR1, TLR6, CDCA7, OR11L1, CDH19, BET1, GLTPD2, CR2, GALNTL6, ANKRD12, GKN1,
TACC2, CAMK4, DEFA1B, DEFA3, DEFA1, GNS, TBC1D30, COMMD3-BMI1, SMIM33, PBK, BGN, CD74, IRAK1BP1, VTA1, NIPAL1, RAD51D, FNDC8, UGT3A2, GDPD4, TAFA4, MC2R, REXO2, LGALS3, PLEKHO1, MOGAT2,
ANKUB1, NEFM, EEF1B2, H2BC11, BTN3A3, MTX2, CDC14C, MIA3, PPIAL4E, OR2J1, RSPH4A, NOL6, TUBA4A, SPICP3, PCDHGB1, FBXO38, CYTH4, METAP1, INSL4, PPY, SEMG1, LENEP, LACRT, TGM4, SLC24A5,
LRIT3, LRRC4C, POLR1B, STRADB, TP53, KLHL10, CD226, DOK1, DNTT, ATP6V1C1, OPN1SW, JADE1, RGL4, KRT40, CLVS2, OR4E1, KRTAP11-1, SRP19, ANP32B, DGKB, ECM2, RORA, GUCY1A1, ATXN1L, RNF144B,
SHOC2, STT3B, TGM5, POU1F1, H2BW1, FOXP3, LELP1, ACOD1, GNPDA1, OR9G4, TMEM71, TTC23, HEATR5B, REG3G, LGALS16, TGFBR1, UQCRFS1, ETFA, ERICH6B, PHF24, TET2, ARHGEF10, MRPS16, UBP1, HIBADH,
PRR16, LCE2B, SERPINA9, NELL2, OR52B2, DLC1, GML, KDM3A, DEFB104A, FYCO1, OR2T5, TNIP3, ADTRP, IGFL1, TNFSF13B, CYP4Z1, FRG2C, MTMR1, RSL24D1, BZW1, KAT7, ANXA2, FAM156A, GLMN, CPA1,
SRRM5, LRRC10, SCPEP1, RAB43, ALG10B, INTS2, ERICH2, SAXO6, TAC1, RPL21, BUB1B-PAK6, NLRP3, TAF5, PRDM9, HSF2, CLCF1, SPNS1, MLF2, SPOCK2, PLPP6, AKAP10, ATP1B3, USP40, LMNTD1, MOBP,
MAGEB10, YPEL5, EOLA1, SPINT4, MGST2, POLRMT, SFTPA2, NT5DC1, CCM2L, CLDN12, CTTNBP2, ZNF501, MTMR9, SYCP2, MAP4K2, MYZAP, HINT3, OR51I1, MEIOC, NDUFAB1, MREG, POTEI, ZNF85, CD79A, PTPRZ1,
PCDHA1, NLRP6, GUCY2C, SYS1, SLC22A6, CCDC148, IFNA2, TMEM247, PM20D1, PSORS1C2, IFNA5, ZC3H12D, ROMO1, TMOD3, DLGAP5, SMIM12, DQX1, ACADM, CYP8B1, TCIM, ZNF354C, PHB2, EMG1, RLBP1, PSD4,
CATSPERB, GOLGA1, PEG10, SEMA6D, SPCS1, ZNF883, ZNF473, CENPQ, MMUT, MINAR1, NDUFS6, ZNF396, OR4F17, HOMER2, MESD, PFKFB1, CKMT1A, CKMT1B, MED12L, RPL34, TRIM64C, MRPL37, HSD3B1, ENDOU, APLP1,
ACOX1, TEN1, SAFB, NEB, PON3, WDR17, UGT2A3, NDUFA5, CPT1B, SLC6A13, PMPCB, KLHL20, APOA1, SLC25A46, OR10P1, LIPH, PSMD11, CSNK2A2, CFAP61, MINK1, ZNF445, UBAP2L, RHAG, RAB40A, TENM3,
CXXC1, PANK2, ZPBP2, PSENEN, HADHA, CIPC, GKN2, CELF2, SMR3B, METAP2, APOC3, FGF10, IL1RAP, HNRNPA1L3, WNT5B, FLVCR1, KIF2B, AFTPH, RBM7, SIN3B, AGR3, LILRB1, CLRN1, LIF, VDAC2,
ERAP2, GOLGA6D, GOLGA6B, OR13A1, NDUFB6, SHC3, SLC2A11, DIMT1, CFAP299, LY6G6F, REM1, ATP2B4, RBM42, OR8B4, SGCE, DUXA, CPA2, WBP1L, SLC22A5, CD46, LDLRAD4, IL22, ZNF474, ZNF475, TEX47,
SSR4, OR1D5, CDC42EP1, TRIM6-TRIM34, CLEC1B, TAFA1, GPR149, CLRN2, PAPOLA, KYNU, SMIM30, TMEM202, HSPA5, DNAJC8, AARSD1, JDP2, CENPF, NLRP4, OR2T2, ROBO3, YY1, EPAS1, CYYR1, MRPL42, TSPO2,
BPIFB2, LCE2C, PCGF5, COMMD3, SPHK1, KTN1, TRMT9B, ANGPTL1, MARK2, CUBN, DEFB105A, RNF2, PLGLB2, CDK15, CCNB1, PPEF2, KRABD2, KCNJ8, RGS3, ZBTB32, GFRA1, BMP10, OR5M11, NFKB1, ARHGEF7,
KCNMB3, TYW5, LIN9, RAI1, MPHOSPH10, MCEE, RMND1, DCPH1, OR4C6, NMBR, AGA, TMEM79, PDE4D, ZNF827, PRKG1, YAE1, ADGRD1, VCPKMT, EFCAB5, PPP3R1, CCDC169-SOHLH2, CCNB1IP1, GRXCR2, OR5I1, BUD13,
COQ9, CIAPIN1, KLKB1, SAYSD1, USP11, OTULIN-DT, KRTAP19-7, SMLR1, ZBBX, B3GLCT, KRTAP9-6, NAA15, PINK1, SESN3, DEFB125, TXNDC8, GABRA6, PCDHB7, DAD1, SLC25A6, NFKBIZ, MAGEB1, DNAJB12, KLHL4, HSD3B2,
EPGN, IRAG1, ADD3, PRR20G, ARPC4-TTLL3, AKAP17A, NTS, LRRK2, TRIM51G, REC114, SGPP2, ZFP92, KIAA2012, TBC1D31, PPP1R10, UGT2B15, SLC48A1, TMEM37, UGT2B4, SYN3, PROC, IL5, CKMT2, CD207, TAL1,
POLR3D, YIPF5, RXFP2, TEX261, OR2T8, DECR1, MMAA, MCM10, ACKR4, TTL, SETMAR, SLC6A1, TRIM42, C1QTNF9, UNC45B, SMIM10L2B, BAG3, CSRP2, TECR, PCDHGA11, KRTAP13-2, EVX2, ZNF133, ELMO2, HDGF,
SPRR5, SEC24A, HINT1, GLRB, RYBP, OR8H2, HOXC6, PTMS, SPMIP1, TBKBP1, CCR3, SHPRH, ZNF527, SOAT2, TAS2R9, TMEM236, FBXL15, UGT3A1, ZNF17, SGK3, ATP5MC3, ZNF19, ZNF589, AP5S1, SLC40A1,
PWWP3A, RAG2, POLG2, GNPAT, FSAF1, ASB17, DAW1, TRIM26, TYW2, ASB12, THAP5, PNPLA8, FAM193B, ZNF266, ST6GALNAC5, MROH9, LCT, POU5F1B, RTL5, KRTAP10-11, AMIGO1, DNAJC6, CCDC7, ZNF562, GSTO1,
RASL10B, ZNF613, ATAD3A, CYP2J2, AP2M1, SNRNP48, FAM25G, ZNF221, TEX53, MPZL3, FAM229B, TUBE1, INIP, PIGL, GPR34, CEPT1, MYOT, CCR5, STX19, CXCR1, STK4, MPZL2, PLET1, PXMP2, TTC8,
MTIF3, SPANXN4, TAAR8, OR9G9, GIMAP1-GIMAP5, TAS2R31, HAO1, CCL15, TAS1R1, MIX23, TCEAL1, DDI2, CEACAM16, ZNF212, RNF207, OR8H3, KCNMB1, SHF, ATP8A2, DNAJB7, PGAM4, GGCX, DYNAP, TNFRSF11B, CYB5A,
ZNF23, AKAP9, PPP1R16B, EIF1AX, ZNF181, SERPIND1, GNB3, GPR151, ARL13A, LRRC28, OR1E1, OR13C4, AHCYL1, ITGB5, OR10C1, ST8SIA2, IDH3B, PTPRU, SLC26A4, TLR7, HIP1R, GJA9, PTP4A1, MPZ, PCDHA10,
PLPP5, STAMBPL1, OR6C74, NUGGC, MKRN2OS, TRIML1, OR8K5, CCL11, CPA4, FASTKD5, ABT1, DYSF, GALNT5, ESD, FAM184A, GJD4, NPS, OR2B3, BRMS1L, LRRC34, OR10A4, CYSLTR2, KLK5, SPRR4, IMMT,
DCTN6, PAICS, STPG4, ABRAXAS1, MTRF1, ATP23, ZNF331, NDUFS1, ASNS, SLC27A3, GTF2E1, CT45A5, OCRL, TRAF3IP3, ASF1A, CD38, CD300LG, ACCS, SYNE2, C1QTNF7, TRAPPC11, RWDD4, TESPA1, NEMP2, OSTN,
TMEM94, PARP1, GPHN, LCE1A, KANSL1, OSBPL6, ZNF33A, PSMA7, RFC4, WFDC13, OSBPL3, PLAAT5, SNX11, CCDC149, ZNF852, VWA2, PTMA, OR13H1, PLA2G2F, SLC35A5, ZNF770, NOTCH2, OVOL1, COPS2, SWI5,
CAPN3, TNFRSF19, OR1Q1, PRR23D2, MUC19, RASAL1, ZNF664, GIMAP4, UBA5, SPINK13, NEBL, PPIH, DCTN2, DDX56, SMAP1, ZCCHC9, IAPP, TRPC6, TARS1, GH2, ZDHHC7, DNAH6, RGS1, CDY1, CDY2A,
KIF24, WEE1, OR5P3, TMEM144, TANK, PDHA2, NXPH1, HAVCR1, H2AC4, SLC25A15, MEFV, TFAP2D, OR4L1, CFAP126, KRT38, KALRN, LIPJ, EYS, TRPS1, SKP1, CMC4, RPS27A, ALDH3B2, LNX1, IGIP,
ADCY10, ATL1, BCO2, AKAIN1, ITLN1, IL26, SLN, CCDC69, RTL3, GPR19, WDR5B, DMBT1, OR2J3, OR2M7, SUCNR1, UNC13C, POLR1A, TMED5, LRP12, ZC3H7B, DCAF16, PSMB2, TAS2R42, TOP3A, F5,
DPT, CYP3A43, PDYN, CNFN, DDTL, DKK2, ATP6V0B, POT1, PCDHB11, CNTN1, ZBTB44, KIF26B, OR5D18, RGS18, AGO1, TEK, LRRC2, CST4, RPL13A, RUNDC3B, SLC17A5, CHMP1B, CDX1, TAAR5, PKN2,
FMC1-LUC7L2, NDUFS4, OR4D1, LAMA4, NAP1L5, TSLIG1, LEMD3, NTNG2, H2AC7, TNFSF18, COL13A1, SLC38A3, OR1S2, PSMB5, KRTAP5-11, TEX50, ABHD10, ST18, CFAP107, MRPL30, HTR3E, HCAR2, UBE3B, ENPP6, GATAD1,
ACTR1B, HCAR3, PROK1, OR5H15, ADAM29, ARMCX6, TPD52L1, OR52R1, HPS3, TBC1D19, CYP3A7-CYP3A51P, IL33R, IL18R1, NXPE4, TRIM68, SLC4A4, ZSCAN5C, NRG1, NADSYN1, DHCR7, TMEM244, VIRMA, PLPPR3, CCDC66, DEPDC1B,
GYPE, RFX1, MAPT, CCND3, TTI1, RPRD1B, ATP5F1B, EEF1AKMT3, NATD1, TMEM139, AMY2A, TECRL, EPHX4, MAT2B, LARGE2, C1QTNF3, FOXQ1, CDK5RAP1, EMC10, RCE1, FAM234B, SOS1, SERPINC1, RASA4, RASA4B,
SLC18A1, OR1B1, COL17A1, TAS2R19, ETF1, SVEP1, CEACAM6, PFKFB2, B4GALT4, SPATA19, DPYD, CD3E, ALG9, NAPSA, TSPY10, KIAA0232, PKP4, MRPL36, FKBP11, NOSTRIN, RPS6KB1, TUBD1, TAF8, MAP3K4, ALOX5AP,
BBIP1, RPL3L, HLA-DRB5, TBPL2, MAG, GPR142, NBR1, INSL6, SNRNP35, CLDN23, BPY2B, BPY2, DYNLT5, PCDHA5, OSBPL10, SPATC1, FCRL6, TMSB10, HADHB, ADGRV1, DCAF8L2, SLC9C1, OBI1, LANCL1, LEFTY2,
OGG1, FABP7, FLAD1, DEFA6, CHMP5, STEAP2, PPM1L, UBN2, ANKRD45, PIK3CA, CXCL13, CREB3L3, BTN2A2, NMT1, ODF1, LAIR1, TGFB2, CA3, LIPF, TMEM278, OR4C5, LGALS9C, SCNN1G, CD70, IFIH1,
DCPS, LRRC25, METTL3, NFS1, CCL23, ARFGAP3, RAB26, LIPI, HLA-DRB1, SLC35G2, IRAG2, KCNE4, ACTL7A, SLC37A1, CCR7, RHOBTB2, DNAJC9, GNL2, SMIM26, TNKS2, F2RL2, GMEB1, FGD2, OR51F1, ISL1,
DOLPP1, CEP57, RBM23, NOL4, WDR26, RPE, STRA8, TMPRSS5, TANC2, OR8J1, INTS10, LILRA1, MRPL47, NDUFB5, NFKBIL1, PPP3CC, VPS53, USP17L4, ZNF140, DNAH8, OR4C15, MYH2, YWHAB, CLEC4F, PMEL,
SMAD4, CRISP1, TMPRSS12, STMN2, SMOX, INMT, JPH2, SPACA3, DIRAS1, OR8D4, SNRPA, BARD1, KIRREL1, OR4Q3, CALML3, HTN1, TVP23A, YY2, TPRG1, HABP2, CDK14, SERPINB8, CCDC181, SPPL2A, MRFAP1L2,
LDHB, SELENOI, PDK2, LRRTM1, STX7, SLK, CD320, MLST8, MATN3, RLN1, RLN2, GTF2F1, DRC11, METTL9, TMEM205, RAB3D, SYTL5, LIX1, PRXL2A, TPO, CCDC17, OR4C45, SYNPR, GSTA3, CASP12,
IFNA10, SEMA3E, OLFM4, CCRL2, ENY2, LCE1B, ANAPC11, PMS2, RPL28, ZRANB2, PIK3R4, FOXN4, PPP1R21, PHACTR1, POFUT3, POLR3B, CPZ, PRAMEF6, PRAMEF4, ALG5, PRICKLE1, NUTM2G, FCRL4, ATP1A3, SPATA7,
TMEM165, COL8A1, ZBTB22, MDGA1, KL, POU6F2, TRIM39-RPP21, SWT1, STX8, CFAP52, PMP2, TRPC4AP, GARIN6, SLC10A2, PAQR4, AMER3, KCND2, BHMT, HPGDS, CHRFAM7A, PRAMEF11, BLNK, NR1H4, SLC30A4, TFR2,
SLU7, PCDHA8, OR2AG1, HAL, IQCB1, ABHD16B, CEP192, LCA5, GRHL2, TAF1, MFSD8, SARS2, STAT3, SPRR2E, CHST7, SLC30A10, SLC10A5, TNN, RNF135, XDH, CELA2B, OR56A4, SLF1, FABP1, GZMB,
SNRPF, COL10A1, ZDHHC13, SECISBP2, MRRF, RBM18, TAS2R7, KRT26, PPM1N, RALGAPB, DEFB4B, NKX2-4, SLC67A1, PCSK9, DPEP2, ARTN, MARS1, GAST, PPM1J, HTR1F, SH3RF2, PRKRIP1, ZFP91, LY6G6F-LY6G6D, GDF15,
SLC13A2, SLC16A9, RAB39B, TSPAN11, TMEM53, UBAC1, SCN1A, TAF11L11, NUTM2F, FEM1C, UBD, CWF19L2, PLGRKT, DCAF6, DHRS11, ANKAR, ARHGAP29, CASP9, XYLB, MB, CUL9, JAKMIP2, DNAH10, SLC2A12, OAZ2,
KCTD17, MAGEB16, SNX13, SSU72L5, PALS2, MAGOHB, PGAP4, LMAN2, ZDHHC22, PPM1B, OR51Q1, CYSLTR1, UBAP1L, OR2T34, ZNF90, MYOZ3, XK, RIMOC1, PDGFRB, UGGT2, HBS1L, ZNF765, PRRG4, PECR, CUTA,
GBP4, TTF2, LY6G6C, MRPS33, CTDSP1, MAML1, CCDC121, TMEM156, TMEM256, LLPH, SH2B3, SSU72L4, SPSB4, CYP1A1, NAGLU, HLA-DPA1, MRPL13, TADA3, ASS1, MINDY4, ABHD12B, EHD1, HJV, GOT2, SLC38A7,
MYD88, GSTT2, GEN1, IRF8, DNAH11, STK16, GLB1L, GNAI2, TPCN1, DRC10, CCDC179, LYPD1, SEC22A, WFDC10A, MCM3, OGFOD2, CREBZF, BPIFA3, FAM170A, POM121C, TMEM126A, VCF2, AMT, ATOH8, LPA,
SDR39U1, KRTAP9-7, LRRN3, APLNR, SLC9C2, TRAK2, PSMD12, MICAL2, RBBP8, RNF182, CCNP, FUNDC1, VIPR1, ADM, ZKSCAN2, HAPLN2, ZNF615, TCF23, MARCO, DRD1, COX20, ZNF583, TCF7L2, OR4C46, MSR1,
IGFN1, SLC4A3, CA2, BDH1, PDSS1, FBP1, SARAF, DUSP11, KCNK16, DPP10, KBTBD8, MAGEB18, PRSS3, DAB2IP, PGM2L1, FTHL17, ARMH4, BNIP5, CLNK, NIPSNAP2, IQCF3, CCDC136, OR12D1, LTO1, PLA2G12A,
ABCG1, RANBP17, PPP2R3C, APP, SLC11A1, RNF123, VWF, EVI2B, ZNF878, RFC3, REG1B, ZFPM2, GPR119, LAMTOR4, VWA3A, FAM43A, SNRPB2, SMIM7, CSGALNACT1, IFITM2, OR52A5, NPEPL1, GRID2, PDE6H, ZNF821,
FTSJ3, SP2, ZNF735, ASCC2, GTPBP3, ANO8, NKX6-1, SEC14L1, OR5M8, MTARC2, HRCT1, SIM2, MGA, CBLL1, CCDC50, STK24, FAM135A, NSUN6, IFT122, ARL5B, PDCD6IP, EIF3F, CHRNB1, LTV1, RXYLT1,
DACT2, TMEM207, HIPK3, ZNF391, HIF1A, SEPHS2, ZNF101, NCOA7, GPBP1L1, STRIT1, RPL39L, HCAR1, PHYHIP, FAM110A, LRRTM3, SAP30BP, DYDC2, RECQL5, TOP2B, PWP2, CDH5, MAGEA9, ZNF333, ZNF233, FOXC1,
CWC27, USP37, CCNT1, EPX, CA4, TACR2, SPATS2, SLC9A8, UGGT1, TMEM140, BASP1, CDK18, CETP, PPARD, OR6S1, ARMC10, SLC35A3, PLA2G2E, XKR9, LACTB2, ERC2, TRIM54, NIPSNAP3A, FAM162A, GOLGA8S,
GOLGA8F, PPIP5K2, UTP14C, SSU72L6, MTCL3, MUC3B, TNFRSF10C, CBR4, CPB1, AGFG1, POLR2K, CSTL1, PLA2G2A, CRYBG3, OSBPL1A, SLC17A4, PTH2R, RBMS3, LHFPL1, KRTAP12-3, RTL6, SIPA1L2, GDF3, EEF1AKMT1, LRRFIP2,
CWC25, UBLCP1, PHETA1, NAXD, CDK8, ABCB4, UCK2, TMCO1, SLC25A2, MED26, HSFY2, OR10A7, ANK1, ZNF276, ANGPT1, ALDH5A1, ZNF816-ZNF321P, ZNF816, PRSS16, LSM6, CDHR4, PIN4, FOXN3, OR4D2, RNF43,
SPATA1, SMG5, EIF3D, E2F2, IFNA16, U2AF1L4, PIMREG, RBKS, FABP2, TAS2R40, GMNC, FAM90A17, FAM90A16, FAM90A9, FAM90A8, FAM90A18, SLC24A4, MMP13, AGAP9, ADH6, C1RL, CARMIL1, TSLP, PSMA3, ISOC1,
PHOSPHO2, KLHL23, CFAP210, TNFSF15, PPIAL4A, ST8SIA4, KIAA1586, FRMPD3, ATP5PO, KNSTRN, RPGRIP1, PSMC1, GPA33, FKBP14, GNG8, B3GNT3, OR8B12, RASSF3, DTX4, PRAMEF14, CRY2, HOXC9, NEO1, SSR3, CGGBP1,
SPOPL, CTAGE8, CCDC91, KCNK18, KLRK1, ZC3H18, PISD, MRO, TARS2, OXSM, FDCSP, VASP, TSR2, HYLS1, RACGAP1, MRAS, USP43, FAM50B, ASTE1, TRIM49C, LIPN, FNDC7, SOCS5, TNFAIP3, PPP2R2B,
GALP, PPIAL4G, PPIAL4H, OR8G5, TOP3B, RAD23A, PPFIA4, PACRGL, MEAF6, SPINT1, ZNF256, MAK16, XKR8, GOT1L1, RIBC1, MRPL40, LAMTOR1, STRIP2, KIF13B, TP53RK, ALG14, STAP1, KRTAP4-9, LOC100996750, DEFB115,
RB1CC1, GM2A, DEFB116, SACM1L, TUT1, TLR4, TOMT, KCNC3, FAM111B, OR2L8, TCHH, SNX12, HIVEP2, TMPRSS11E, ERH, PLAAT4, RBBP9, EPHA8, ZSWIM8, FDXACB1, NUP50, OR6A2, MMP1, OR52K1, AOX1,
GPX8, ALOXE3, OR52E8, OR52E6, ALPK2, MITF, SBDS, OPRL1, OR52E2, PFN2, GLYATL3, IL17F, GBA3, QRSL1, RTN4IP1, RTCA, OR52B4, SH2D4A, SPAG16, SPATA31E1, LRRN1, POTEA, HECA, THOC2, RHD,
IL1RAPL2, SMARCAL1, ATP6V0D2, BCL2A1, USP17L1, SOX9, BPNT1, TAAR9, SIGLEC9, HESX1, APPL1, ADAMTS13, TRIM45, TOPBP1, VPS25, PRKAB2, H3-5, SUN2, MON1A, DNAL4, SPAG6, IFNE, TSHZ1, TENT2, CXCR6,
DCAF8L1, ZSCAN12, MS4A5, SAGE1, SEMA4C, ARHGEF16, CAPZA3, PLCZ1, CEP95, OR6J1, TMEM108, ATP6V1C2, CNTFR, CCDC73, ZFYVE16, OAZ3, PSMA5, VPS13A, HMCN1, LCE3B, AP3S2, ZNF284, GPRC6A, ZNF148, OR56A5,
CCDC185, PGBD2, SLC68A1, MOGAT3, PPP1CB, ATG13, PRR23E, CASQ2, LPXN, DNASE1, SLX4, SIAH3, ZC3HC1, LRRC18, PRELID1, RAB24, RRM1, COPS8, PA2G4, TAS2R43, PPIL2, IFI27L2, OR10G8, SPACA5, BCL2,
CLIC5, INTS8, OR5D3, RFC5, FURIN, CD200R1L, LIN54, ASB14, PLEKHB2, DPEP3, MTMR3, ZNF441, HMSD, HSPA9, PCDHA13, AVPI1, OR6C70, OSGEP, CYP4A22, OR13C9, BIRC3, RGS21, BTN3A2, CENPN, APEX1,
GPR75-ASB3, GPR75, NDUFAF5, CENPL, DARS2, LRTOMT, LRRC51, PHGDH, ZNF135, BLID, EHHADH, ASCL4, ZNF280B, ZNF837, RPS5, CRIPT, PPP1R9A, GOLGA6L2, USP19, EMC3, ISLR, NUBP2, CARD14, MLPH, GP2,
ARMH2, KRTAP2-2, TMEM14A, PHF7, TMEM26, APMAP, CSDC2, CYP19A1, ADGRF5, C1QTNF9B, CH25H, LGALSL, BIRC2, SRRM3, CPE, NRK, CNTNAP3B, OR51B2, KLHL12, RRP7A, NPTX2, POLR2M, PPIG, KIAA0408, OR10AG1,
RRP15, UBAP1, SRFBP1, GGNBP2, HOXC10, FOXM1, TULP3, PQBP1, COPS7A, TMC3, NUDT16L1, OR14J1, TRAPPC13, SHLD3, MAN2B1, WDR83, NLN, LRIG2, IMPG1, CFAP44, TFAP4, LYG2, IGSF22, MS4A15, G3BP2,
CTNNA3, ACOXL, CPNE6, CHCHD4, TMEM43, SIGLEC7, ASB18, LDLR, TIAL1, CR1L, ANKS1A, TAF11, UGT2B11, SH3D19, S100PBP, PRKCG, SGCG, ABCA4, KRTAP3-2, UMPS, ZBTB17, OR4D5, NCOA2, EID1, BAALC,
MEPCE, EFCAB13, SPACA1, SIDT2, ADAM7, RPL14, SNRNP40, FERD3L, TOP1MT, ATXN7L1, FAM24A, RPS6KC1, ZNF550, CETN3, DCN, GXYLT1, ROBO2, MYBPC3, DSCAM, PIERCE1, PDE8B, IFNA8, ZNF324B, DNAJB9, OR4C3,
INSC, NUP107, EFHC1, SPMIP9, CAPZA2, SMIM17, BIRC6, KRT1, ZBTB33, HMGN2, LPCAT3, AMY1C, AMY1A, ANKRD2, GNAO1, TMEM222, TBC1D8, CNOT11, CAMTA2, OR7G3, KRTAP1-5, MYADML2, RAB6D, TBX15, NRIP2,
GREB1L, CCNB2, CNTN2, CDK5RAP2, KRT2, BTLA, AQP2, SLC23A1, CASP8, DNAAF6, SLC5A12, SCAND1, SERPINA2, WDR75, P2RY6, SCAND3, IGFBP1, SLFN13, FRMD6, BCHE, MUSK, YTHDC1, FILIP1L, TRHDE, FGF3,
TAS2R13, CCDC25, SLC27A6, EPB41, TM4SF1, FANCB, TLK1, MUC13, CFTR, SLC7A3, SLC16A6, CIART, TMC4, LGALS13, IL20RB, MDFIC2, CDC14A, ERVFRD-1, OR2M4, CEP250, ANKDD1A, RNASE12, MT1H, SFTPA1, CCAR1,
PLA2G2D, RET, IRX6, PCP4, RAPGEF4, PTPRF, CACNG4, SELENOM, GH1, SHKBP1, CST5, GAS2, FANCF, PHC1, EEF2, LAMB4, TBC1D3K, PRRG2, TBC1D3G, TBC1D3E, DUT-AS1, BCO1, ETV7, PRKAG3, ZNF723,
ALG3, EEF1AKMT4-ECE2, EEF1AKMT4, OR4K5, PRRC2C, ADIPOQ, CABLES1, BCAT1, STAT1, TAF3, CYP4F12, SEPTIN2, RHOG, OR8J3, FCGR1A, IGHMBP2, MRPL21, CYP2A7, RAMP1, OTUB1, ARHGEF19, GKAP1, GSTA1, STK38L, SLC2A9,
ZFHX3, LRRC74B, ZNF268, CCDC190, KBTBD2, BEST1, ABHD17C, PABPC5, DCAF13, NMUR2, PCDHGA9, DNMT3B, ACTC1, PLK5, BRD9, TRIP13, GDPGP1, XAGE5, RFTN2, IFI16, PYDC2, LPP, CACNG3, GALK2, CAMSAP2,
GALNT17, ACTL6B, TOX4, KIFBP, GRPR, UBXN1, SMYD5, SOAT1, NFU1, GIMAP1, TRUB2, IFNG, OCM, JAK3, ECHDC3, SLC39A9, AHSP, IMPDH2, GDPD2, NDUFC2-KCTD14, CENPW, ANKRD42, MUC7, SF3A3, SGSM3,
DSG3, PIGU, CORIN, HMGB4, HTR3D, C4BPA, RNFT1, COX4I1, IFNA6, THSD1, PAPPA, UBN1, MAGEC1, FOLR3, MTA1, KRT82, ITGA6, IRF1, GLYR1, ANO5, ZC3H13, SLC5A4, SNRPN, KLRF1, SYT12,
NOTCH1, FAM90A15, FAM90A20, FAM90A5, FAM90A13, FAM90A14, NDNF, RIMS4, USP51, CXCL10, GDI2, POU2AF2, OR8J2, TSPAN3, SPAG11B, LUM, OR8I2, SPANXA2, MEF2A, ARSK, SKIC3, TRIM38, ZNF320, GRIK5, MLF1,
ERICH6, PRSS23, TMT1B, SAFB2, DLST, PCARE, PDE10A, CNOT2, RMDN1, CPNE3, SLC43A3, GPR141, TMEM120B, FETUB, CREBRF, DNAJB13, EXTL1, BCL2L14, CYP1B1, EID2B, ABCD2, PIGK, RBMX, GFM1, PLA2G12B,
ANKRD13A, ZFYVE19, PCDHGC4, OR11H12, OR5D14, RALGPS2, IL21, CHD9, HDDC2, ADGRF1, EIF3CL, AMPH, KDM4F, HAUS4, OR1J4, XPC, CST9, COX7A2, ARHGAP32, FAM47C, GHRH, STRIP1, CSPP1, GNAI3, GCNT1,
F9, AMTN, MTUS2, ONECUT2, XRN1, SPRYD3, MED23, TBC1D22A, ENPP3, MAIP1, TMEM109, STK11IP, LGSN, MMP14, LRRC53, LY6E, OIP5, CD8B, OR9Q1, TRIM59, FCSK, PCDHGB4, CFAP65, TATDN3, NPIPB7,
CAPN2, PPBP, LNP1, ARMC3, CD163L1, DDX11, MYRIP, ATP1A4, EPS8L3, FOXR2, MRPL14, MSX1, ALOX12B, EEPD1, CEACAM18, HPGD, FHL2, AREG, NGLY1, APOBEC3G, SF3B5, SAMD7, DKK3, STOX1, TMEM45B,
VCX2, VCX3A, CITED1, STIMATE, STIMATE-MUSTN1, ARL6IP1, FHDC1, EHBP1, DEFA4, GALNT11, MAGED2, MORN2, DHX57, CCDC18, LRRC15, FSD2, UGT1A10, DBF4B, ZNF44, TBPL1, MMP27, TTLL1, ACD, GOLGA8Q, GOLGA8N,
EAF1, SEC63, OR5P2, TMEM74B, RASAL2, CLK3, SELPLG, DNAJC24, DCDC1, B3GALT2, MPHOSPH8, ISG20, RAP1B, LMAN1, NAALADL2, ERVV-2, GCH1, UBR4, IZUMO2, LRATD1, SACK1A, MYF5, CSRNP2, DACT3, SLAMF8,
SUCLG1, AIG1, JAGN1, KRTAP5-4, TAAR2, DIPK1B, HSPB2, RRAS2, OR10A6, TMEM63B, ADAM15, DCBLD1, CD84, USPL1, GCNT7, EOGT, SMCR8, XTBD1, MAGEB4, ARHGEF9, RNPEP, FAM117A, WDTC1, ROBO1, LRP6,
WSCD1, NAA50, ATP6V1A, CCN3, SLC39A5, ETS1, GPX4, CRYBB3, CSH2, CSH1, H2BC17, MBTPS1, ZNF397, HOXC12, AHSG, CPA6, EPC1, PCDHB2, CD101, NOL10, GSTA2, CNTNAP2, TMEM213, ZNF426, CSNK2A3,
LAMB3, ZMYND11, RBAK-RBAKDN, SPIC, EPB41L5, CD1C, ZNF223, PLPPR2, SLC46A3, UTP25, KRCC1, SPTA1, MED6, RD3L, EIF4A2, OR6P1, NEDD1, FMNL2, CST9L, USP20, TMEM106A, NXF3, TNFAIP6, RTL1, SMC1A,
CA6, CLEC20A, ARHGEF33, KLRC1, BCKDHB, TSLIG3C, IL36G, CD81, MSGN1, DUSP28, OR8A1, MRPS18B, RPL15, OR4E2, GPRC5D, OTUD6A, PLAT, BNIP3L, CCNJL, LPL, CPNE2, SENP6, CHAF1A, SLC17A8, PPIAL4D,
SLC22A10, HERC2, DEFB134, TRIM36, UGT8, ART4, SEC62, CST1, OR5M3, OR11H7, SLC19A1, RPS7, DEFB112, DDX18, C1QTNF2, MYF6, CNTF, MYH8, TAF11L13, EML6, WFDC12, LRCH1, PMFBP1, DIDO1, CD300C
